# PTB domain binding (GO:0051425)

Organism: Rattus norvegicus
Source: miEAA, GO Annotations indirect mature

microRNAs (1):
rno-miR-195-5p
